# Non-transfusion dependent thalassaemia

Organism: Homo sapiens
Source: DisGeNET, all sources
Class: Disease or Syndrome

Score below 0.1, mostly text-mined (9):
HAMP, EPO, GDF15, ENO2, GPT, PGF, S100B, TFRC, ERFE

UMLS: C3805143
